Transcription factor: TFAP2A (transcription factor AP-2 alpha)
Species: Homo sapiens
Database: ChEA3 tissue library, circulatory
Content: genes co-expressed with the factor in samples of this tissue

Co-expressed genes (300):
PIP4K2C, ADORA2B, CACNG7, ITM2C, SH3BP1, PMM1, GPR158, EPS8L2, CAMK2N2, ARHGEF5, CDK5R2, COPS7A, MLF2, ZNF239, TAFA3, SACK1H, WDR45, MANBAL, SDC4, HAS3, TLCD1, FBXO41, TMEM198, ASPHD1, GPR39,
PIK3R2, APLP1, RAB34, CTD-2616J11.11, FOXL2, MAGEE1, CCDC184, PLEKHN1, AKR1B1, DRAP1, ARHGEF35, NIT2, BRSK1, NIPA1, RP11-29H23.5, CD200, ACOT7, B4GALNT1, SLC35H1, RHPN2, GPR156, SEC14L2, S100A11, CYBA, ZC3H12A,
PSG9, C22orf42, YARS1, LDHA, SH2D5, LDOC1, ABTB2, ATIC, SYDE1, CLCF1, LIF, UBE2Z, SNX24, WWC1, VAX2, LRRC42, IRX5, MPP2, PLEK2, NUAK2, TOM1L1, TATDN2, PPME1, CTD-2331H12.5, ARHGEF34P,
P3H2, CCDC74B, SMOX, ADGRB2, CCL27, DEPDC7, LRRC23, WNK4, EGFR, FBXL16, AK8, OTX1, ATG13, ERLEC1P1, MACROH2A2, NFS1, UPK2, NFKB2, PYGL, ELK1, APEH, ALDH1A3, DDR1, PRKCD, SLC7A5,
TMEM191A, NENF, LRRC8E, VPS25, AIFM2, ARHGAP1, PPDPF, ANKRD13C-DT, ADAMTSL5, USB1, EMP3, RP11-43F13.1, GYS1, PPP4R4, OR7E38P, AC024937.6, ASB1, ANXA8L1, PPIF, PSMD8, FERMT1, POLR3H, PTPRJ, IL37, CAPRIN2,
TBC1D10A, PADI1, CAPZB, PRKCG, TMEM178B, HCN2, HDDC2, BAIAP2L1, ATP6V1E1, RP11-763B22.3, MRPL9P1, UPK1A, GGT7, CAPNS1, GMPPA, RP11-403I13.10, PERM1, NME2, OSCAR, ICAM1, CDKN2A, DCAF4, RP11-173M1.5, DERL1, MAP2K3,
DLX4, WT1, GSS, TBC1D2, FOXD1, SNX7, PALM3, CBR1, ZFHX4, PRR13, GPRC5C, ASIC1, SLC16A2, PDCD6, AKT2, COTL1, PDXK, HMBS, CMTM4, RAB7B, ARID3C, UXS1, LOXL1, C22orf46P, AC004967.7,
PCBP4, SHBG, GFPT2, ENO2, SEZ6L2, STC2, ODAD4, SLC26A10P, TNS3, NSUN5, HSD17B10, TNFRSF12A, S100A5, NCDN, LGALS3BP, ATXN10, SYNGR3, HHIPL2, MDH2, RGS20, FTH1, GPRC5B, TGFBR3L, CTAGE15, MAPRE3,
PAPPA, GRIN1, COPRS, SRA1, AMPD2, MROH2A, PEX7, PDZD11, TPBG, PLP2, STAMBP, TADA3, NMU, KCTD11, ASIP, DRP2, FAM231D, ASB13, AIFM1, HCG4, TFE3, ISM2, CCNO, POFUT1, ACOT1,
FTCDNL1, SSH3, PKM, PID1, C11orf24, PFN1, CAP1, ARNT2, MIF, PCSK1N, AGPAT2, ALG3, CTAGE4, CETN2, SSX2IP, PRDX5, STYXL1, ADAM21, TMEM151A, SRM, HMSD, CACNG8, ATP6AP2, CTSA, METTL27,
B4GALT1, WDR88, RIPK4, TMEM14B, SDC1, CCDC74A, TNNT1, ICAM5, P2RY6, ZNF602P, GDI1, APOBEC3C, C1QTNF1, NFKBIZ, ABCA12, CRYBG2, CXCL1, TMEM191B, HABP4, HMGN4, CCNE1, TPM2, CLEC11A, CNTNAP1, ATP6V1B1,
PYCR3, TMEM200B, B3GAT3, AHCY, AC241585.1, C1orf122, PSG4, SLC25A1, OR2A7, SEMA4B, PIANP, H2AJ, SACK1G, NTF4, SRPRA, CDCP1, HDAC3, STAC3, ORMDL3, TPD52L2, PEX19, POLR1E, RP11-392E22.9, ACY1, METRN
